# FURA-2

Organism: Homo sapiens
Source: DSigDB
Evidence: text mining of abstracts

Genes named with it (47):
- TYRP1 (tyrosinase related protein 1): PMID 24637628, 21545575, 20426773, 19937734, 20844246, 22192412
- F9 (coagulation factor IX): PMID 24460512, 20692551, 24993595, 19648475, 21810651, 21051874
- MAPK3 (mitogen-activated protein kinase 3): PMID 20381461, 23518767, 23518767, 20190405, 21123738, 21710562
- SLC24A3 (solute carrier family 24 member 3): PMID 20118617, 23564126, 24058623, 20307742, 23272101, 22590623
- WDTC1 (WD and tetratricopeptide repeats 1): PMID 24460512, 21296070, 23637193, 21094205, 21875743
- TRPM2 (transient receptor potential cation channel subfamily M member 2): PMID 23041488, 22905852, 24646700, 20921208, 23602965, 21094205
- KNG1 (kininogen 1): PMID 22980177, 24911087, 21094145, 20534836, 23345219, 22465185
- TLX2 (T cell leukemia homeobox 2): PMID 23683279, 20227109, 22474243, 21307349, 25020544
- INS (insulin): PMID 22160693, 21771970, 22081645, 22076565, 22695113, 20981405
- PRRT2 (proline rich transmembrane protein 2): PMID 19537922, 20601081, 20808213, 21803871, 21445599, 21421880
- PRDX2 (peroxiredoxin 2): PMID 24911087, 24288491, 20381461, 23565210, 24756570, 21126475
- EDN1 (endothelin 1): PMID 20725140, 21873674, 21873674, 23946290, 23946290, 21803871
- CAV3 (caveolin 3): PMID 21340433, 21340433, 22542538, 21841016, 21841016, 22241747
- ABCA1 (ATP binding cassette subfamily A member 1): PMID 24288491, 21123738, 21858195, 20967205, 23817201, 21952229
- VTRNA1-1 (vault RNA 1-1): PMID 22274646, 21892726, 23683279, 24642224, 20639579, 20808213
- DDR2 (discoidin domain receptor tyrosine kinase 2): PMID 23406974, 21601596, 20576916, 23218930, 24754330, 21514957
- CASP3 (caspase 3): PMID 20981405, 20372861, 20190405, 23727220, 23473804, 24948057
- ITPR3 (inositol 1,4,5-trisphosphate receptor type 3): PMID 25059481, 21925245, 21572011, 24599297, 20434434, 22585122
- EPHB2 (EPH receptor B2): PMID 20190405, 22581436, 21987453, 20110729, 20802507, 20967205
- PLA2G4A (phospholipase A2 group IVA): PMID 21247994, 24743022, 21770746, 22135909, 22425810, 22541141
- ATP2A2 (ATPase sarcoplasmic/endoplasmic reticulum Ca2+ transporting 2): PMID 23883681, 23883681, 23185465, 21445599, 25020544
- RHO (rhodopsin): PMID 21829491, 23352832, 22345512, 19959643, 21310919, 20573967
- CBX8 (chromobox 8): PMID 22306084, 22168270, 21603866, 21987453, 23398808
- ONECUT2 (one cut homeobox 2): PMID 23318710, 21247994, 22135909, 22425810, 21205218, 21619449
- SCD (stearoyl-CoA desaturase): PMID 21812526, 21812526, 22287586, 22287586, 22213292, 22213292
- SERPINB2 (serpin family B member 2): PMID 22652458, 21628952, 21628952, 24195074, 24195074
- PGP (phosphoglycolate phosphatase): PMID 20511719, 24164338, 22931138, 22267247, 22761438, 23909924
- TRPV4 (transient receptor potential cation channel subfamily V member 4): PMID 24637628, 21996372, 19966050, 22928864, 23683279, 24642224
- AURKB (aurora kinase B): PMID 21710562, 23613483, 23367872, 20028701, 23347013, 21770746
- TNF (tumor necrosis factor): PMID 23480259, 22737926, 22737926, 21038670, 21038670, 20227109
- TRPC6 (transient receptor potential cation channel subfamily C member 6): PMID 21517110, 20844246, 21951618, 20693314, 23065131
- P2RY2 (purinergic receptor P2Y2): PMID 21998694, 21998694, 23637193, 23637193, 23727220, 23727220
- ROCK1 (Rho associated coiled-coil containing protein kinase 1): PMID 23237297, 24680953, 22214883, 20546875, 24710574, 24710574
- ADCY8 (adenylate cyclase 8): PMID 20110683, 19959643, 23327802, 22039237, 22441633, 21987453
- ORAI1 (ORAI calcium release-activated calcium modulator 1): PMID 23159627, 21545575, 21541286, 23711249, 23034388, 23185465
- DECR1 (2,4-dienoyl-CoA reductase 1): PMID 23421826, 21810651, 24269213, 23770211, 22442197, 24434769
- IKZF1 (IKAROS family zinc finger 1): PMID 24790017, 21123738, 21376708, 24754330, 21343666
- SLC8A3 (solute carrier family 8 member A3): PMID 20118617, 20307742, 23185465, 23066092, 21307349, 21858195
- TRPA1 (transient receptor potential cation channel subfamily A member 1): PMID 20197030, 23264008, 24642224, 23133534, 20304940, 23353045
- ATP8A2 (ATPase phospholipid transporting 8A2): PMID 21488691, 22785548, 22352810, 23751108, 21296070, 20096649
- SLC8A1 (solute carrier family 8 member A1): PMID 20118617, 20307742, 20651818, 23066092, 21858195
- EDNRA (endothelin receptor type A): PMID 20725140, 21873674, 23946290, 21445599, 23646960, 23646960
- SLC25A20 (solute carrier family 25 member 20): PMID 23777980, 22512179, 21116930, 23264008, 21238565, 22713297
- ATP1B1 (ATPase Na+/K+ transporting subunit beta 1): PMID 19809324, 24058623, 20090555, 23219911, 21997642, 22590623
- PLB1 (phospholipase B1): PMID 22287586, 20696159, 22772476, 22198170, 20967205
- STIM1 (stromal interaction molecule 1): PMID 23159627, 23296601, 21545575, 21541286, 20576916, 23711249
- RYR1 (ryanodine receptor 1): PMID 25059481, 23918386, 21485675, 24599297, 21461241, 22542538
